# ZNF527 (zinc finger protein 527)

Organism: Homo sapiens
Source: ChEA3 tissue library, adipose
Content: genes co-expressed with the factor in samples of this tissue

Co-expressed genes (300):
SPATA17 ZNF66 MARVELD3 SHOX RAD51C RP4-569D19.5 PCDHB1 MS4A10 ZNF578 ZNF284 RPS2P45 PAK3 ZNF70 RIPPLY3 KIAA1210 UBTFL9 PCNX2 GJD2 RP11-628J14.1 RP11-473P24.2 SPATA4 LLNLF-187D8.1 RP11-93O17.2 GPR35 HMGN1P14
RPS3AP46 ERCC4 CELF4 CNKSR2 FAM234B TRIM72 PGBD4 RP11-334E6.2 RP11-43P5.1 AC091493.1 STRIP2 PCDHB9 GDPGP1 TOX4 ZNF100 BCDIN3D CD47 CTD-2062F14.2 GPR85 CDH7 RP11-350G24.2 CELF5 FGF18 RPGRIP1 SLITRK5
SDC3 RP11-480O10.2 SLC15A1 KCNJ3 ZNF280B PARD6B RP11-38O23.4 RAD52 GRM3 DCLRE1C AFMID GBP1P1 ZNF268 ELAVL3 SYT12 CFAP157 ALG14 CDC42SE1 ASB15 RSRC1 HNF1B STK31 LRRC4C CYCSP35 PPM1N
GPATCH2 PRRT2 TIAL1 COA6 LANCL3 B3GAT2 MYO15A PIGX DNMT3A SLX4IP MIR1915HG INTS6 PPIL6 SLC60A2P1 RP5-994D16.11 LRRC37A CPEB1 SLC30A7 CDKL1 ZNF652 CCNI2 CCR4 SHISA2 KXD1 MPZL3
SYT14 ZNF333 CACNA1A MMACHC ZNF414 CTD-2369P2.10 BTBD9 FGF8 CTSLP2 ZNF836 RNASEH2B ANKS1B ZBTB20 C16orf54 SKIDA1 ADH6 ZNF570 EMX2 TIMM50 MOGAT3 CPNE5 AC073055.2 ZSWIM1 KCNMB4 MIA2
CNR2 PITX1 PPIAL4G VRK3 HEPACAM TNFRSF13C KBTBD7 MYOG LRRC69 RBM41 KCNMB1 WNT3 SLC26A4 SLC41A2 AC000367.1 SLC25A48 GINS4 SYCP3 METTL2A SUZ12P1 FAM76A RIC3 MIMS1 SENP2 RND2
HINFP EFR3B KAT7 ZNF546 CEP41 ZNF688 NMD3 U2AF1L4 DPP6 GABBR2 FAM110B PDGFA MYO3B PCSK6 RUNX3 SAMD12 AMER3 OSBPL6 NUDT6 GRIN2A CD3G MARVELD2 ZNG1E WDR31 SRSF6
DPF3 SCYL3 SRCIN1 CYP1A2 ANK3 TBC1D7 NPFFR1 MEMO1 TRIM59 SHROOM1 SCUBE1 RP11-354K4.1 HAUS5 RP11-217O12.1 WDR36 NTNG1 PDZD7 SERAC1 HACE1 PTGIR ONECUT2 FAM110D TRIM41 ARID3A MRPS23
SLC3A1 TTC39C TBR1 BTBD7P1 PIAS2 MAFF RP11-229P13.2 OCLN PXMP4 MTHFD2P1 CHST5 NCALD IL5RA NPAS3 SFI1 KAT8 DCUN1D3 ZDHHC2 EYA1 MIXL1 GPR157 EFCAB11 ADRB1 ZNF286B RP11-617J18.1
PRRG3 TRIM38 SULT1A1 BMPR1B RAB12 RP11-113I24.1 CNNM2 MIR9-1HG GCNT4 ADNP RBM23 PLEKHA3 TNFSF13B VDAC1P8 PCDH17 PRKN EGLN3 HDAC9 CEBPZOS APOBEC3D EPPK1 PPARA PLCE1 METTL9 BROX
ZNF506 RAD54L2 RP11-503N18.5 KLLN PAX1 PIGR FBXO21 ATP1B2 MS4A2 ARL4A SLC17A8 CD226 IFT88 COMMD4 EEF1A1P14 FBXL17 DNASE1 CDIN1 HSPA1B NHLRC2 ACVR2A PDE11A AL513523.1 AL513523.2 STAG2
MYO9A ACVR2B KCNJ15 DR1 LIPH TMEM144 FANK1 ETFBKMT ARHGAP44 CACNG2 PRCP SAG SLC14A1 TTLL5 PRLHR FANCD2 NCAM1 PAX5 ASAP1 ZBTB8B CENPQ WDR43 CAMK2B KICS2 GCM1
